# gastrinoma

Organism: Xenopus tropicalis
Source: Alliance of Genome Resources disease annotations
Evidence codes: IEA electronic annotation

A neuroendocrine tumor that results in an overproduction of gastric acid.

Associated genes (5):
- mgmt (O-6-methylguanine-DNA methyltransferase): implicated via orthology, IEA based on MGMT (Hsa)
- men1 (menin 1): implicated via orthology, IEA based on MEN1 (Hsa)
- met (MET proto-oncogene, receptor tyrosine kinase): marker via orthology, IEA based on MET (Hsa)
- slc2a2 (solute carrier family 2 member 2): marker via orthology, IEA based on SLC2A2 (Hsa)
- igf1r (insulin like growth factor 1 receptor): marker via orthology, IEA based on IGF1R (Hsa)

Identifier: DOID:5577
Synonyms: gastrin cell tumour; Gastrinomas; Gastrin Producing Tumor; Gastrin-Producing Tumors; gastrin secreting tumor; malignant gastrinoma
Parent terms: is a neuroendocrine tumor; is a pancreatic endocrine carcinoma
Child terms with annotated genes: duodenal gastrinoma (1)
